salvage pathways of guanine, xanthine and their nucleosides
Saccharomyces cerevisiae, YeastCyc, ConsensusPathDB

Genes (3):
- XPT1 (xanthine phosphoribosyltransferase)
- HPT1 (hypoxanthine phosphoribosyltransferase)
- GUD1 (guanine deaminase)
